# molecular_function

Organism: Homo sapiens
Source: Gene Ontology annotations
Aspect: molecular function
Further genes annotated only to more specific terms: 18734
Evidence codes: IEA electronic annotation; ND no data

A molecular process that can be carried out by the action of a single macromolecular machine, usually via direct physical interactions with other molecular entities. Function in this sense denotes an action, or activity, that a gene product (or a complex) performs.

Genes annotated directly (2):
- MIR105-2 (microRNA 105-2): enables, IEA
- MIR105-1 (microRNA 105-1): enables, IEA

Genes annotated directly: enables, ND (107):
AARSD1, ADAM5, AMDHD1, AMTN, ANKRD30B, ANKRD39, ANKRD40, ANKRD45, ARL15, ASNSD1, BBS9, BTNL3, C11orf58, C21orf140, C6orf163, C6orf62, C8orf90, CARTPT, CATR1, CCDC40, CCM2L, CHCHD10, CIMIP7, COX16, CRYBG1,
CYRIA, CYYR1, DEPDC7, DIP2C, DLEU7, DSCR10, DSCR4, DSCR9, ERC2-IT1, ERMARD, ERV3-1, ERVK-10, FAM151A, FAM215A, FBXW10B, FIBIN, FITM1, FMN2, FSD1L, GAGE1, GAGE4, GAGE7, GAS8-AS1, GSTCD, HHIPL1,
HRES1, HSCB, ID2B, INE1, IQCH, KCNQ1DN, KHNYN, KIAA0930, KRABD3, LINC00470, LINC00474, LRRC34, MACO1, MIR1825, MIR518A1, MIR518C, MIR518D, MIR518E, MIR518F, MIR519C, MPPED1, MUCL3, MYBPHL, NDRG4, NOXRED1,
NYNRIN, PAPPA-AS1, PBLD, PCNX2, PIN1P1, PMS2P3, PRB1, RIG, SAMD12, SLC38A12, SLC67A1-AS, SLITRK2, SMIM24, SMIM44, SMIM46, SPATA3, SPATA9, TIMM21, TMEM116, TMEM125, TMEM132B, TMEM132C, TMEM143, TMEM276, TMEM91,
TOMM40L, TTC9B, UBR7, VWA7, VWC2, ZC3H12C, ZNF862

Complexes and other annotated entities (2):
- Hsa-Mir-105-P1_pre stem-loop: enables, IEA
- Hsa-Mir-105-P2_pre stem-loop: enables, IEA

Identifier: GO:0003674
Synonyms: molecular function
Child terms with annotated genes: cytoskeletal motor activity (116); catalytic activity (5614); signal sequence receptor activity (20); structural molecule activity (906); transporter activity (1258); binding (16904); electron transfer activity (111); antioxidant activity (74); cargo receptor activity (84); protein folding chaperone (88); translation regulator activity (66); molecular transducer activity (1640); molecular adaptor activity (1340); molecular function regulator activity (2518); molecular carrier activity (328); transcription regulator activity (1986); general transcription initiation factor activity (70); molecular sequestering activity (113); molecular template activity (2); fusogenic activity (43); ATP-dependent activity (596); RNA folding chaperone (6); protein-containing complex destabilizing activity (20); protein-containing complex stabilizing activity (11); pore-forming activity (7); membrane destabilizing activity (9); molecular tag activity (15); membrane bending activity (3); translation factor activity (80)
